Organism: Homo sapiens
Source: Enrichr library Virus-Host PPI P-HIPSTer 2020
Set type: human proteins that interact, or are predicted to interact, with a virus or viral protein
Resource: http://phipster.org/

Genes (53):
SYNJ2, SFN, YWHAG, ARRB2, MSN, APP, YWHAB, CDK2, SRC, FN1, ARHGEF4, GSE1, ARAP1, TARBP2, SYVN1, ATM, RBL1, EZR, SOS1, GSK3B, ESR1, U2AF2, SUMO2, SMARCD2, ACAP1,
ACIN1, GRB2, EP300, YWHAH, RB1, YWHAZ, VARS1, MYC, YWHAE, CD8A, EGFR, HSP90AA1, LRRK2, RUSC1, TRIB3, NPM1, EHMT2, BRD4, CTNNB1, KIAA0408, RBL2, PRRC1, WIPF1, YWHAQ, EP400,
RBM20, STAT1, STAT3

Gene list: Human papillomavirus type 82 E2
